# kidney corticomedullary cyst

Organism: Mus musculus
Source: Mouse Genome Informatics, Mammalian Phenotype annotations of single-gene genotypes

presence of one or more abnormal membranous sacs in the corticomedullary junction of the kidney

Genes whose perturbation gives this phenotype (6):
- Nphp1 (nephronophthisis 1 (juvenile) homolog (human)): Nphp1<em1Lisu>/Nphp1<em1Lisu> PMID:34415307
- Gpc3 (glypican 3): Gpc3<tm1Arge>/Y PMID:11846487
- Ptgs2 (prostaglandin-endoperoxide synthase 2): Ptgs2<tm1Jed>/Ptgs2<tm1Jed> PMID:7477380
- Wwtr1 (WW domain containing transcription regulator 1): Wwtr1<tm1Whun>/Wwtr1<tm1Whun> PMID:17251353
- Sdccag8 (serologically defined colon cancer antigen 8): Sdccag8<Gt(OST40418)Lex>/Sdccag8<Gt(OST40418)Lex> PMID:24722439; Sdccag8<em1Lji>/Sdccag8<em1Lji> PMID:35503560
- Invs (inversin): Invs<inv>/Invs<inv> PMID:15213262

Identifier: MP:0011308
Synonyms: cystic kidney corticomedullary boundary; cystic kidney corticomedullary junction; kidney cortico-medullary cyst; kidney cortico-medullary cysts; kidney corticomedullary cysts; renal corticomedullary cyst
Parent terms: is a kidney cyst; is a abnormal kidney corticomedullary boundary morphology
